Organism: Caenorhabditis elegans
Source: WormBase anatomy annotations

Genes expressed here (1):
- dig-1 (Mesocentin): WBPaper00028377

Structure: SM3R.a
post-embryonic cell of pedigree SM3R.a
Identifier: WBbt:0007346
Parent terms: is a post-embryonic cell
